Organism: Rattus norvegicus
Source: Gene Ontology annotations
Aspect: molecular function
Evidence codes: ISO sequence orthology

Genes annotated directly (1):
- Cckbr: enables, ISO

GO term: type B gastrin/cholecystokinin receptor binding
Binding to a type B gastrin/cholecystokinin receptor.
Identifier: GO:0031741
Parent terms: is a cholecystokinin receptor binding
